heme biosynthesis II
Mus musculus, MouseCyc, ConsensusPathDB

Genes (9):
Alad, Alas1, Alas2, Cpox, Fech, Hmbs, Ppox, Urod, Uros
